# NFIL3 (nuclear factor, interleukin 3 regulated)

Organism: Homo sapiens
Source: ChEA3 tissue library, muscle
Content: genes co-expressed with the factor in samples of this tissue

Co-expressed genes (300):
PIM1, CEBPD, SOCS3, FOSL2, MAFF, ITPKC, SBNO2, TGIF1, STOM, MAP3K8, KLF6, KDSR, ZBTB21, GLIS3, PFKFB3, STAT3, ELL2, C11orf96, ZFP36, RFX2, CRISPLD2, DUSP1, LITAF, IL1R1, ETS2,
USP36, ARID5A, SPATA13, ADAMTS4, NAMPT, MXD1, CSRNP1, SELE, NR4A2, ADAMTS9, SLC7A8, PNRC1, STEAP2, SPSB1, BMAL1, KLF4, PITPNC1, SAT1, NFE2L2, ARID5B, CD44, CHD1, KDM6B, DEPP1, IRS2,
SUSD6, CDC14B, NDRG1, CBLB, RUBCNL, CD55, LATS2, GNA13, JUNB, BTG1, SERPINF2, RAB20, JOSD1, NFKB1, PPP1R15B, IRAK3, ANKDD1A, RNF175, SLED1, VMP1, APOLD1, NABP1, GADD45A, FGFR1, RNF149,
GEM, IRF1, RP11-274J7.3, IFRD1, ZNF331, ITPRIP, RAB27A, MCL1, UBC, IL33R, WHRN, ADM, CTD-2036J7.1, ADAM8, PPP1R15A, RBMS1P1, CRTC3, MFHAS1, EIF2AK3, ZFP36L2, ETV6, STK24, ADGRG3, CDC42EP4, BCL2A1,
PIGA, KLF11, OSMR, RP11-470B22.1, GK, RYBP, SPATA20P1, CDK17, MNT, MTCO2P5, CLEC4D, RBMS1, PHC2, EIF4EP1, AK3P5, CHAC1, TULP3, IL18R1, BRD7P4, PXK, TBC1D15, VPS37D, TLR2, GPR84, SAMSN1,
PROK2, SNX9, GADD45B, RP11-925D8.3, CREB5, CCNG1P1, SDC4, PHLDB2, LIPN, FAM157A, PLEKHG1, ATF3, C1RL, AC008984.7, MTND5P32, SAMD4B, PGS1, PLSCR2, FOXP1, GTPBP1, ZFP36L1, TATDN1P1, MTCYBP23, AQP9, CLEC5A,
MTND4P22, RP11-668G10.2, ZNF385A, DDIT4, SDCBP, MTND5P24, POR, MTCO3P5, IL4R, BACH1, TNFAIP3, MTND3P12, NR4A3, HDC, MMP19, AC016549.1, RHOB, METRNL, FDPSP3, PLXNC1, RP11-792A8.3, RP11-354B3.1, GOLPH3, MTND4LP12, WDR19,
CD302, NLRP3, MTCO3P23, LCP2, ROR2, SLAMF1, TBC1D22B, FCF1P5, SPIDR, ADGRE1, SLC39A14, AKAP12, FIBIN, SIK2, RP11-2H8.4, RAD17P2, STX5, ZNF581, JUND, SIAH2, TNFRSF1B, ALOX5, BCL3, TCF21, IL18RAP,
AKNA, RP1-261D10.1, RP11-117N2.2, MGAM, ADGRD1, JAK3, CXCL16, RPS20P15, OSM, PLEKHO2, RPGR, IRF2BP2, RP11-712L6.8, ZBTB2, CEACAM3, FPR2, C1R, MAPK10, PLEK, S1PR3, TNFSF8, PMP22, TLR1, ITGAX, PSEN1,
WAC, SAV1, ZNF395, SYNDIG1L, GPR132, YPEL4, SIGLEC5, MXI1, TP53BP2, SLCO4A1, CH25H, IER5L, NFKBIA, TNFRSF1A, APOBEC3A, CXCL2, PTTG1P1, PHF1, CHMP1B, SNX33, TREM1, RUNX1, LILRB3, IL1RN, RP11-486B10.4,
HRH1, TXLNG, SLC2A3, SOCS2, LRRTM2, MPZL2, BEST1, TRAF3IP2, RAB3IL1, FOXF1, ZSWIM6, NFKBIZ, RELA, EDNRB, SLA, LRCH1, RP11-3K24.3, MAPK7, XBP1, ABL1, CASP4, LARP6, PLEKHM1, SDCBPP1, ACKR3,
ISG20, RPS16P5, C5AR1, MRGPRF, TTC21A, TLK1, INHBB, OSBPL5, JMJD1C, TWIST2, CSF3R, CYTIP, RAB8B, STON1, RP1-168P16.3, C5orf58, RPL7L1P3, ERN1, CADPS2, HDAC7, RP5-916O11.3, SLC9B2, PHF21A, RPS20P31, CYBRD1
